Organism: Homo sapiens
Source: Enrichr library Tabula Sapiens
Set type: marker genes of a cell type
Resource: https://tabula-sapiens-portal.ds.czbiohub.org/

Genes (100):
B2M BTG1 CCL4 CCL5 CD69 CXCR4 DNAJA1 DNAJB1 EEF1A1 EIF1 FAU FTH1 FTL H3-3B HLA-A HSP90AA1 HSP90AB1 HSPA1A HSPA1B HSPA8 IL7R JUN JUND MT-ATP6 MT-CO1
MT-CO2 MT-CO3 MT-CYB MT-ND1 MT-ND2 MT-ND3 MT-ND4 MT-ND5 PTMA RPL10A RPL11 RPL12 RPL13A RPL14 RPL15 RPL18 RPL18A RPL19 RPL21 RPL23A RPL26 RPL27A RPL28 RPL29 RPL3
RPL30 RPL32 RPL34 RPL35 RPL35A RPL36 RPL37 RPL37A RPL38 RPL39 RPL41 RPL5 RPL6 RPL7A RPL8 RPL9 RPLP1 RPLP2 RPS13 RPS14 RPS15 RPS15A RPS16 RPS18 RPS19
RPS2 RPS20 RPS21 RPS23 RPS24 RPS25 RPS27 RPS27A RPS28 RPS29 RPS3 RPS3A RPS4X RPS5 RPS6 RPS7 RPS8 RPS9 TMSB10 TMSB4X TPT1 TSC22D3 TXNIP UBA52 ZFP36L2

Set: Prostate-cd8-positive, Alpha-Beta T Cell
